# TRAIL

Organism: Homo sapiens
Source: DGIdb

Targets (14):
- ABCC1 (ATP binding cassette subfamily C member 1 (ABCC1 blood group)): NCI
- BCL2 (BCL2 apoptosis regulator): NCI
- BIRC5 (baculoviral IAP repeat containing 5): NCI
- CCR6 (C-C motif chemokine receptor 6): NCI
- DIABLO (diablo IAP-binding mitochondrial protein): NCI
- HSPA4 (heat shock protein family A (Hsp70) member 4): NCI
- MYC (MYC proto-oncogene, bHLH transcription factor): NCI
- PIK3CA (phosphatidylinositol-4,5-bisphosphate 3-kinase catalytic subunit alpha): NCI
- PIK3CB (phosphatidylinositol-4,5-bisphosphate 3-kinase catalytic subunit beta): NCI
- TNFRSF10A (TNF receptor superfamily member 10a): GuideToPharmacology, NCI
- TNFRSF10B (TNF receptor superfamily member 10b): agonist; GuideToPharmacology
- TNFRSF10C (TNF receptor superfamily member 10c): NCI
- TNFRSF11B (TNF receptor superfamily member 11b): NCI
- XIAP (X-linked inhibitor of apoptosis): NCI
